Organism: Rattus norvegicus
Source: miEAA, miRWalk GO mature

microRNAs (4):
- rno-miR-150-5p
- rno-miR-342-3p
- rno-miR-494-3p
- rno-miR-290

microRNA set: GO0046888 negative regulation of hormone secretion
